Gene list: npbaf complex
Species: Homo sapiens
Database: Harmonizome dataset GO Cellular Component Annotations 2015
Description: A SWI/SNF-type complex that is found in neural stem or progenitor cells, and in human contains actin and proteins encoded by the ARID1A/BAF250A or ARID1B/BAF250B, SMARCD1/BAF60A, SMARCD3/BAF60C, SMARCA2/BRM/BAF190B, SMARCA4/BRG1/BAF190A, SMARCB1/BAF47, SMARCC1/BAF155, SMARCE1/BAF57, SMARCC2/BAF170, PHF10/BAF45A, ACTL6A/BAF53A genes. The npBAF complex is essential for the self-renewal/proliferative capacity of the multipotent neural stem cells. (Gene Ontology, GO_0071564)
Link: http://amigo.geneontology.org/amigo/term/GO:0071564
Set type: cellular component

Genes (12):
ACTL6A ARID1A PHF10 SMARCA2 SMARCA4 SMARCB1 SMARCC1 SMARCC2 SMARCD1 SMARCD3 SMARCE1 SS18
